microRNA set: chromosome passenger complex localization to spindle midzone (GO:0035853)
Species: Homo sapiens
Database: miEAA, GO Annotations indirect mature

microRNAs (120):
- hsa-miR-139-3p
- hsa-miR-671-5p
- hsa-miR-149-3p
- hsa-miR-1910-3p
- hsa-miR-513a-5p
- hsa-miR-6852-3p
- hsa-miR-130a-3p
- hsa-miR-6884-5p
- hsa-miR-383-3p
- hsa-miR-4302
- hsa-miR-1273h-5p
- hsa-miR-3929
- hsa-miR-302d-3p
- hsa-miR-3691-3p
- hsa-miR-301b-3p
- hsa-miR-4645-3p
- hsa-miR-519c-3p
- hsa-miR-3116
- hsa-miR-26b-5p
- hsa-miR-19b-3p
- hsa-miR-4755-3p
- hsa-miR-6872-3p
- hsa-miR-30c-1-3p
- hsa-miR-4713-5p
- hsa-miR-5587-5p
- hsa-miR-301a-3p
- hsa-miR-6779-5p
- hsa-miR-661
- hsa-miR-520e-3p
- hsa-miR-548u
- hsa-miR-6788-5p
- hsa-miR-372-3p
- hsa-miR-6883-5p
- hsa-miR-6856-3p
- hsa-miR-4645-5p
- hsa-miR-3666
- hsa-miR-302e
- hsa-miR-4723-3p
- hsa-miR-6780a-5p
- hsa-miR-520c-3p
- hsa-miR-532-3p
- hsa-miR-5581-3p
- hsa-miR-4728-5p
- hsa-miR-373-3p
- hsa-miR-4663
- hsa-miR-4761-5p
- hsa-miR-1271-3p
- hsa-miR-214-5p
- hsa-miR-6511a-5p
- hsa-miR-6769b-3p
- hsa-miR-7113-5p
- hsa-miR-30b-3p
- hsa-miR-7111-3p
- hsa-miR-550a-5p
- hsa-miR-450a-1-3p
- hsa-miR-520d-3p
- hsa-miR-6804-5p
- hsa-miR-4685-5p
- hsa-miR-4692
- hsa-miR-519a-3p
- hsa-miR-4673
- hsa-miR-4475
- hsa-miR-3122
- hsa-miR-3689b-3p
- hsa-miR-3913-5p
- hsa-miR-485-5p
- hsa-miR-6847-3p
- hsa-miR-1470
- hsa-miR-365a-5p
- hsa-miR-2116-3p
- hsa-miR-3165
- hsa-miR-6733-3p
- hsa-miR-1199-5p
- hsa-miR-3617-5p
- hsa-miR-887-5p
- hsa-miR-6880-5p
- hsa-miR-130b-3p
- hsa-miR-520b-3p
- hsa-miR-7161-5p
- hsa-miR-30c-2-3p
- hsa-miR-302b-3p
- hsa-miR-6513-5p
- hsa-miR-641
- hsa-miR-2277-3p
- hsa-miR-454-3p
- hsa-miR-3183
- hsa-miR-4697-3p
- hsa-miR-4478
- hsa-miR-519b-3p
- hsa-miR-3689a-3p
- hsa-miR-550a-3-5p
- hsa-miR-6799-5p
- hsa-miR-3689c
- hsa-miR-4686
- hsa-miR-6882-3p
- hsa-miR-218-5p
- hsa-miR-6811-3p
- hsa-miR-365b-5p
- hsa-miR-6514-3p
- hsa-miR-542-3p
- hsa-miR-8071
- hsa-miR-4667-3p
- hsa-miR-3909
- hsa-miR-302c-3p
- hsa-miR-150-5p
- hsa-miR-4709-5p
- hsa-miR-6751-3p
- hsa-miR-4666b
- hsa-miR-4295
- hsa-miR-7106-5p
- hsa-miR-4514
- hsa-miR-6807-5p
- hsa-miR-6124
- hsa-miR-6837-5p
- hsa-miR-520a-3p
- hsa-miR-6814-5p
- hsa-miR-302a-3p
- hsa-miR-6785-5p
- hsa-miR-7977
- hsa-miR-4639-5p
